Stickler Syndrome
Homo sapiens, PanelApp Australia gene panels (green: diagnostic grade; amber: borderline; red: low evidence)

This is a consensus panel between VCGS and RMH. This panel contains genes associated with Stickler syndrome, a connective tissue disorder that can include ocular findings of myopia, cataract, and retinal detachment; hearing loss that is both conductive and sensorineural; midfacial underdevelopment and cleft palate (either alone or as part of the Robin sequence); and mild spondyloepiphyseal dysplasia and/or precocious arthritis. The features of Stickler syndrome can be highly variable. Consider applying the Vitreoretinopathy, Deafness, Skeletal Dysplasia and Pierre Robin sequence panels if features are not entirely typical.

Parent terms: is a Ophthalmological disorders

Genes on the panel (10):
- GZF1 (GDNF inducible zinc finger protein 1): green, (biallelic; Joint laxity, short stature, and myopia, MIM# 617662) PMID:33009817 PMID:28475863
- COL9A3 (collagen type IX alpha 3 chain): green, (both monoallelic and biallelic; Stickler syndrome, type VI, MIM# 620022; Deafness, AD) PMID:31090205 PMID:30450842
- SLC29A3 (solute carrier family 29 member 3): amber, (biallelic; Histiocytosis-lymphadenopathy plus syndrome - MIM#602782)
- COL2A1 (collagen type II alpha 1 chain): green, (monoallelic; Stickler syndrome, type I, MIM# 108300)
- PLOD3 (procollagen-lysine,2-oxoglutarate 5-dioxygenase 3): green, (biallelic; Lysyl hydroxylase 3 deficiency, MIM#612394; Stickler-like phenotype with high myopia, midface hypoplasia, microretrognathia) PMID:18834968 PMID:30237576
- COL9A2 (collagen type IX alpha 2 chain): green, (biallelic; Stickler syndrome, type V, MIM# 614284) PMID:21671392 PMID:31090205
- LOXL3 (lysyl oxidase like 3): green, (biallelic; Stickler syndrome, MONDO:0019354, LOXL3-related) PMID:30362103 PMID:25663169
- COL11A1 (collagen type XI alpha 1 chain): green, (both monoallelic and biallelic; Stickler syndrome, type II, MIM# 604841, MONDO:0011493) PMID:32578940
- COL11A2 (collagen type XI alpha 2 chain): green, (monoallelic; Stickler syndrome type 3) PMID:25240749 PMID:22796475
- COL9A1 (collagen type IX alpha 1 chain): green, (biallelic; Stickler syndrome, type IV, MIM# 614134) PMID:16909383 PMID:21421862
